ZNF415 (zinc finger protein 415)
Homo sapiens, DoRothEA, low-confidence levels D and E

Confidence scale: A (highest, curated) to E (lowest, predicted from motifs or co-expression)

Confidence E, positive mode of regulation (105):
ABI2, AGBL2, AMZ2, ANAPC16, ANKMY2, ANKRD46, ARHGEF25, ARMCX1, BET1, BIVM, CBY1, CEP112, CEP162, CEP290, CIBAR1, CTPS2, DCP1B, DEMA1, DTX3, DZIP3, EFCAB6, ETFRF1, EXTL2, FAM149B1, FAM227B,
FAM229B, GKAP1, GPBP1, GPRASP2, HFE, HMGN3, HOXB3, IFTAP, KBTBD3, KCTD1, KLHDC9, KRABD4, MEIS2, MFF, MINDY2, MTA3, MTARC2, MTIF3, NDUFB5, NME5, NMNAT3, NPHP1, NREP, PFDN4, PFN1,
PGR, PNRC2, PRRT1, RAVER2, RFTN2, RNF180, SERPINB1, SGCE, SKA2, SPAG16, SPIN1, TMEM25, TNNI3K, TRIM69, TRIQK, ULK2, VCF2, WDSUB1, XPA, ZBED11, ZBED8, ZCRB1, ZFP2, ZFP28, ZFP82,
ZFP90, ZNF135, ZNF211, ZNF214, ZNF233, ZNF25, ZNF285, ZNF32, ZNF329, ZNF347, ZNF382, ZNF404, ZNF420, ZNF471, ZNF544, ZNF569, ZNF585A, ZNF606, ZNF610, ZNF626, ZNF630, ZNF667, ZNF677, ZNF680, ZNF776,
ZNF781, ZNF790, ZNF84, ZNF883, ZSCAN26
